# Blood Coagulation Factors

Organism: Homo sapiens
Source: Harmonizome dataset dbGAP Gene-Trait Associations
Set type: trait
Association: gene-trait associations curated from genetic association studies
Measurement: genetic association by data aggregation from genome-wide association and other genetic association studies

disease cluster belonging to disease group hematological (Genetic Association Database)

Genes (29):
- PROCR (protein C receptor)
- DCHS2 (dachsous cadherin-related 2)
- GADL1 (GAD like acidic amino acid decarboxylase 1)
- STXBP5 (syntaxin binding protein 5)
- PDE4D (phosphodiesterase 4D)
- ANKRD44 (ankyrin repeat domain 44)
- CNTN5 (contactin 5)
- NKAIN3 (sodium/potassium transporting ATPase interacting 3)
- ZDHHC21 (zDHHC palmitoyltransferase 21)
- NCKAP5 (NCK associated protein 5)
- LPCAT2 (lysophosphatidylcholine acyltransferase 2)
- LEMD1 (LEM domain containing 1)
- LAPTM4B (lysosomal protein transmembrane 4 beta)
- KPNA4 (karyopherin subunit alpha 4)
- EYS (EGF-like photoreceptor maintenance factor)
- SMIM23 (small integral membrane protein 23)
- KAT6B (lysine acetyltransferase 6B)
- NAA35 (N-alpha-acetyltransferase 35, NatC auxiliary subunit)
- DAB1 (DAB adaptor protein 1)
- CAPN13 (calpain 13)
- TMEM236 (transmembrane protein 236)
- BNIP1 (BCL2 interacting protein 1)
- FLVCR1 (FLVCR choline and heme transporter 1)
- CFAP263 (cilia and flagella associated protein 263)
- CACNA2D1 (calcium voltage-gated channel auxiliary subunit alpha2delta 1)
- ITGB6 (integrin subunit beta 6)
- PCLO (piccolo presynaptic cytomatrix protein)
- ADGRB3 (adhesion G protein-coupled receptor B3)
- ERC1 (ELKS/RAB6-interacting/CAST family member 1)
